Organism: Mus musculus
Source: MSigDB 2026.2.Mm, GO molecular function

Members (7):
- Fap (fibroblast activation protein)
- Dpp3 (dipeptidylpeptidase 3)
- Dpp8 (dipeptidylpeptidase 8)
- Dpp4 (dipeptidylpeptidase 4)
- Ctsc (cathepsin C)
- Dpp7 (dipeptidylpeptidase 7)
- Dpp9 (dipeptidylpeptidase 9)

Gene set: GOMF_DIPEPTIDYL_PEPTIDASE_ACTIVITY
dipeptidyl-peptidase activity
Exact source: GO:0008239
